Organism: Homo sapiens
Source: DisGeNET, all sources
Class: Disease or Syndrome

Score below 0.1, mostly text-mined (8):
- PLEC (plectin)
- PABPN1 (poly(A) binding protein nuclear 1)
- COL7A1 (collagen type VII alpha 1 chain)
- COL17A1 (collagen type XVII alpha 1 chain)
- LAMA2 (laminin subunit alpha 2)
- LAMA3 (laminin subunit alpha 3)
- LAMB3 (laminin subunit beta 3)
- LAMC2 (laminin subunit gamma 2)

Disease: Late-onset muscular dystrophy
UMLS: C4024942
